Organism: Homo sapiens
Source: miEAA, miRWalk GO mature

microRNAs (8):
hsa-miR-34a-5p, hsa-miR-1-3p, hsa-miR-125b-5p, hsa-miR-145-5p, hsa-miR-193b-3p, hsa-let-7b-5p, hsa-miR-26a-5p, hsa-miR-335-5p

microRNA set: GO0045581 negative regulation of t cell differentiation
